Organism: Bos taurus
Source: Gene Ontology annotations
Aspect: cellular component
Evidence codes: IBA biological aspect of ancestor; IEA electronic annotation

Genes annotated directly (3):
- COL14A1 (collagen type XIV alpha 1 chain): is active in, IBA | located in, IEA
- KAZALD1 (Kazal type serine peptidase inhibitor domain 1): is active in, IBA | located in, IEA
- VIT (vitrin): is active in, IBA | located in, IEA

Genes annotated directly: located in, IEA (6):
- ADAMTSL4 (ADAMTS like 4)
- BCAN (brevican)
- CCDC80 (coiled-coil domain containing 80)
- COL12A1 (collagen type XII alpha 1 chain)
- HAPLN2 (hyaluronan and proteoglycan link protein 2)
- VWC2 (von Willebrand factor C domain containing 2)

Further genes annotated to more specific terms (64):
LTBP2, EMILIN1, TSKU, FBLN1, COL5A3, COL11A1, ELN, COL9A2, COL2A1, OMD, MATN3, EMILIN2, TGFBI, MFAP1, CCN4, FBLN2, COL9A3, COL6A1, SPOCK2, COL10A1, MMRN1, OPTC, COL16A1, CCN2, COL1A1,
HSPG2, PODN, NYX, EPYC, THBS1, FBN2, OGN, MFAP5, CHADL, EFEMP2, FBN3, MFAP2, MFAP4, TNR, LAMA1, A0AAA9S7Y7, LTBP3, THBS2, COL20A1, COL5A1, COL1A2, IMPG1, CCN6, HAPLN3, COL11A2,
IMPG2, SPOCK1, HAPLN1, THBS3, FBN1, COL5A2, HAPLN4, ECM2, MATN1, COL6A2, COL9A1, THSD4, MATN4, LTBP1

GO term: interstitial matrix
A type of extracellular matrix found in interstitial connective tissue, characterized by the presence of fibronectins, proteoglycans, and types I, III, V, VI, VII and XII collagens.
Identifier: GO:0005614
Parent terms: is a extracellular matrix
Child terms with annotated genes: gel phase of interstitial matrix (16); solid phase of interstitial matrix (48)
